Organism: Homo sapiens
Source: miEAA, miRTarBase mature

microRNAs (11):
hsa-miR-1-3p, hsa-miR-140-5p, hsa-miR-142-3p, hsa-miR-205-5p, hsa-miR-26b-5p, hsa-miR-302a-5p, hsa-miR-335-5p, hsa-miR-4659a-3p, hsa-miR-4659b-3p, hsa-miR-4778-3p, hsa-miR-6875-3p

microRNA set: MMD
